Organism: Mus musculus
Source: Gene Ontology annotations
Aspect: molecular function
Evidence codes: IEA electronic annotation; ISO sequence orthology

Genes annotated directly (1):
- Kcnk3: enables, IEA; ISO

GO term: open rectifier potassium channel activity
Enables the transmembrane transfer of a potassium ion by an open rectifier voltage-gated channel. An open rectifier current-voltage relationship is one in which the direction of rectification depends on the external potassium ion concentration.
Identifier: GO:0005252
Parent terms: is a voltage-gated potassium channel activity
